Organism: Homo sapiens
Source: DIANA-TarBase v9

Targets supported by CLASH (1):
H3-3B

Targets supported by HITS-CLIP (86):
NCDN ENSG00000272822 KAT2A NEGR1 SDHA SEZ6L2 PRDM2 CHGA MFSD6 JMY PDZD4 ARPC4 HIPK1 BMI1 SLC23A2 CEMIP2 DYNC1H1 FAM107B CHGB APLP2 CUL5 ENSG00000286001 SLC2A1 MACF1 EIF4G3
PTOV1 HSP90AA1 ENSG00000267261 CDH6 HERC1 FSBP ARF3 CASC3 ACIN1 TMF1 RAD54B GSPT1 TBCB CLSTN3 NMT1 GBA1 BRD8 DOCK10 TSPYL2 NOAZFP FRMD6 EIF2S3 THOC2 HADHA PFDN6
AAMP DPYSL2 WAPL SEPTIN3 STAG1 SPTAN1 SNCG SBF2 DIAPH1 NACA2 DKK3 GPRASP1 RGS4 GRIA1 MYH14 GRIN1 HNRNPH3 RBFOX2 XPA COPG1 EPB41L1 COMMD3-BMI1 AKR7A2 PDZD2 KIAA1549L
NSMCE3 SLU7 ENSA ZNF711 CCPG1 ID4 SCG2 RGS7BP TMEM120B ARID4B DCUN1D1

Targets supported by PAR-CLIP (6):
- DDX21 (DExD-box helicase 21)
- MINAR2 (membrane integral NOTCH2 associated receptor 2)
- PIGW (phosphatidylinositol glycan anchor biosynthesis class W)
- PURB (purine rich element binding protein B)
- SPTBN5 (spectrin beta, non-erythrocytic 5)
- TRIL (TLR4 interactor with leucine rich repeats)

microRNA: hsa-miR-1236-3p
